Set: BH3-only Proteins Associate With And Inactivate Anti-Apoptotic BCL-2 Members R-HSA-111453
Species: Homo sapiens
Database: Enrichr library Reactome 2022
Set type: genes taking part in a curated pathway
Resource: https://reactome.org/download-data

Genes (9):
BAD, BBC3, BCL2, BCL2L1, BCL2L11, BID, BMF, PMAIP1, STAT3
